Organism: Gallus gallus
Source: Gene Ontology annotations
Aspect: molecular function
Evidence codes: IBA biological aspect of ancestor; IEA electronic annotation

Genes annotated directly (1):
- ABCB11 (ATP binding cassette subfamily B member 11): enables, IBA; IEA

GO term: ABC-type bile acid transporter activity
Enables the transfer of a solute or solutes from one side of a membrane to the other according to the reaction: cholate(in) + ATP + H2O = cholate(out) + ADP + phosphate + H+.
Identifier: GO:0015432
Parent terms: is a bile acid transmembrane transporter activity; is a ATPase-coupled carboxylic acid transmembrane transporter activity; is a ATPase-coupled lipid transmembrane transporter activity; is a ABC-type transporter activity
